congenital myopathy 22B
Rattus norvegicus, Alliance of Genome Resources disease annotations

A congenital myopathy that is characterized by in utero onset of severe muscle weakness manifest as fetal akinesia and that has material basis in homozygous or compound heterozygous mutation in the SCN4A gene on chromosome 17q23.

Identifier: DOID:0081355
Synonyms: CMYO22B; CMYP22B; congenital myopathy 22B, severe fetal
Parent terms: is a autosomal recessive disease; is a congenital myopathy
Evidence codes: IEA electronic annotation

Associated genes (1):
- Scn4a (sodium voltage-gated channel alpha subunit 4): implicated via orthology, IEA based on SCN4A (Hsa)
